Organism: Homo sapiens
Source: Harmonizome dataset DisGeNET Gene-Disease Associations
Set type: disease
Association: gene-disease associations curated from genetic association studies
Measurement: genetic association by data aggregation from genome-wide association and other genetic association studies

Genes (14):
BCL2, CCN2, CFH, CR1, CXCL10, DDIT3, GAS6, GATA3, HLA-DQA1, HSPA5, IFNG, IL6, PER2, TGFB1I1

Set: Proliferative Glomerulonephritis
Link: https://www.disgenet.org/browser/0/1/0/C0235618
